Transcription factor: ZNF346 (zinc finger protein 346)
Species: Homo sapiens
Database: ChEA3, ARCHS4 co-expression library
Content: the 300 genes whose expression follows the factor's most closely across public RNA-seq samples

Co-expressed genes (300):
GAPDHP15, TMED10P2, TMED10P1, GAPDHP67, GAPDHP39, GAPDHP28, GAPDHP73, GRPEL2P2, GAPDHP2, GAPDHP36, GAPDHP40, GAPDHP71, GAPDHP61, PROS2P, GAPDHP69, NSMCE2, GAPDHP75, TAS2R19, SLC35E4, TAS2R63P, MRM1, ZNF491, GAPDHP21, POFUT3, CLYBL,
ZNF71, GPN2, ELAVL1, GAPDHP44, GAPDHP1, GAPDHP45, GAPDHP64, POLR2C, GAPDHP62, GAPDHP52, SLC67A2, SUV39H1, YARS2, ADAT2, LRRC57, VTI1A, GAPDHP65, OTUD6B, KCNJ14, KPTN, GAPDHP63, CIAO3, DGKG, GAPDHP42, GAPDHP33,
GAPDHP38, STX17, PIH1D1, TMEM161BP1, ZNF383, ETV4, FAABTP, PIGL, TMEM41A, SPRY2, ERAL1, NUDT13, FAM151B, FNTB, METTL8, GAPDHP59, CYP20A1, SRFBP1, CYB5R5, PEX12, FXYD5, EIF2S2, ZSCAN21, GAPDHP46, GPKOW,
PNO1, GAPDHP24, ACTR1B, EIF4G2, STX6, RNF26, ORMDL1, GRPEL2, LAMP1, TUBA1A, NFE2L1, ALKBH1, CHMP4B, RBM4, TRIM39, PPCDC, FAM120A, GAPDHP58, MTHFD2L, ZSCAN22, YIPF3, RAD23B, QTGAL, LGALS3, PSMD11,
TM9SF3, PAFAH1B3, COQ5, ATAT1, COQ10B, ISY1-RAB43, HEMK1, ZNF713, GAPDHP70, CAPNS1, NKAP, HNRNPUL2, DPYSL5, ARL10, ANKLE1, RAB7A, LHFPL5, ERCC8, MLLT11, CDC42BPB, ZDHHC5, JPT1, USP11, DFFB, METTL6,
ELF1, MAGED4B, SERPINB1, ATXN7L3, NIBAN2, FOSL2, MINK1, ZNF121, LZTS1, MYH9, NARF, KHNYN, STN1, PICALM, NUCB1, ATP1A1, CAST, YWHAQ, ACTR2, CRMP1, RRBP1, GNB1, LASP1, MYO1C, PLCB3,
MOGS, SP1, CHURC1-FNTB, IQGAP1, MBD2, OLA1P3, TLE5, TFAP4, EHBP1L1, PRPSAP2, ZBTB8B, IZUMO2, CNOT12, MRPL19, SSBP2, POTEB2, GORASP1, ARHGEF11, ZBTB4, MGAT4B, KIF1C, BCL2L2, UPF1, PLEKHM2, YWHAG,
KLF13, GRINA, ZNF891, TMEM161B, DCTN3, MORN4, IGF2R, PSMB1, NREP, GAPDHP68, PLXNB2, SLC39A7, ZBTB7B, TGFBR2, TRIM73, IPO7, APP, CDC50A, NOP9, PKD1L2, CHAF1B, TGOLN2, CERS5, PAIP2, FEZ1,
B4GALT5, P4HB, PGGT1B, EFR3A, CRYBB2P1, UBE2K, TADA1, UBE2Q2P2, GPR107, TIMP2, TUBB2B, NPAP1, ITGAV, MYOF, KIF6, STAT6, PRKACA, BCDIN3D, RBM14-RBM4, NBL1, DRC8, ARF3, RAPGEF1, POTEKP, DNAJB2,
MACROH2A2, TUBB2A, BPNT2, PANX1, TPGS2, MPRIP, ATP13A3, TCF23, ADGRD2, ESYT2, SEPTIN9, CTSZ, HDLBP, PPP3R1, POTED, SPC24, GNAI2, GAPDHP32, GALR1, FGF13, PPP1R9B, SIRPA, TMED10, GNS, SPATA6L,
PBX2, GABARAPL2, INPPL1, FXYD6, SKI, BLTP2, APH1A, ACTN4, SLC35E3, ZFP91, CHPF2, DNAJC5, KIR3DX1, NPTN, ZC3H7B, ZNF568, ITGB1, MAPKAPK2, MCL1, MPPED2, F2RL3, DLST, GANAB, ERGIC1, MVP,
PCYT1B, RBM4B, RXRA, PGAP6, FRG1HP, AHNAK, ANXA6, HYKK, FAM227A, RPS6KL1, ZNF19, LMAN1, FBXL2, ATP2A2, U2AF2, OR7D2, ZNF774, DRAXIN, TMEM105, STAG3L3, RPUSD3, IL13RA1, FOXL2NB, MMP14, POLN
